Organism: Candida albicans SC5314
Source: Gene Ontology annotations
Aspect: biological process
Evidence codes: IBA biological aspect of ancestor

Genes annotated directly (2):
- CAALFM_C200180CA (uncharacterized protein): involved in, IBA
- DAL1 (allantoinase): involved in, IBA

Further genes annotated to more specific terms (3):
- AAH1 (adenine deaminase)
- CAALFM_C201540WA (uncharacterized protein)
- GDA100

GO term: purine nucleobase catabolic process
The chemical reactions and pathways resulting in the breakdown of purine nucleobases, one of the two classes of nitrogen-containing ring compounds found in DNA and RNA, which include adenine and guanine.
Identifier: GO:0006145
Synonyms: purine base breakdown; purine base catabolic process; purine base catabolism; purine base degradation
Parent terms: is a purine nucleobase metabolic process; is a nucleobase catabolic process; is a purine-containing compound catabolic process
Child terms with annotated genes: adenine catabolic process (1); guanine catabolic process (1); xanthine catabolic process (1)
